Organism: Rattus norvegicus
Source: Gene Ontology annotations (part 1 of 3)
Aspect: cellular component
Evidence codes: EXP inferred from experiment; IBA biological aspect of ancestor; IDA direct assay; IEA electronic annotation; IEP expression pattern; IMP mutant phenotype; ISO sequence orthology; ISS sequence or structural similarity; NAS non-traceable author statement

Genes annotated directly (510):
- Abhd17a: is active in, IDA (part of hippocampal formation) PMID:27307232; IEP (part of hippocampal formation) PMID:27307232; IMP (part of hippocampal formation) PMID:27307232
- Abhd17b: is active in, IDA (part of hippocampal formation) PMID:27307232; IEP (part of hippocampal formation) PMID:27307232; IMP (part of hippocampal formation) PMID:27307232
- Abhd17c: is active in, IDA (part of hippocampal formation) PMID:27307232; IEP (part of hippocampal formation) PMID:27307232; IMP (part of hippocampal formation) PMID:27307232
- Abi1: is active in, EXP (part of hippocampal formation) PMID:17304222; IDA (part of brain) PMID:17304222; IDA (part of hippocampal formation) PMID:17304222; IEP (part of brain) PMID:17304222; 4 more
- Abi3: is active in, IDA (part of hippocampal formation) PMID:22485184; IEP (part of hippocampal formation) PMID:22485184; IMP (part of hippocampal formation) PMID:22485184
- Abl1: is active in, EXP (part of hippocampal formation) PMID:20220006; IDA (part of hippocampal formation) PMID:20220006; IMP (part of hippocampal formation) PMID:20220006
- Abr: is active in, IDA (part of hippocampal formation) PMID:20962234; IBA; ISO | located in, IEA | part of, ISS
- Abtb3: located in, IEA; ISO
- Acp4: is active in, IDA (part of hippocampal formation) PMID:15219672; IEP (part of hippocampal formation) PMID:15219672
- Actn2: is active in, IDA (part of hippocampal formation) PMID:25007055; IMP (part of hippocampal formation) PMID:25007055; IDA (part of hippocampal formation) PMID:9454847; IEP (part of hippocampal formation) PMID:9454847
- Actn4: is active in, IDA (part of cerebral cortex) PMID:25944910; IDA (part of hippocampal formation) PMID:25944910; IMP (part of cerebral cortex) PMID:25944910
- Actr3: is active in, IDA (part of hippocampal formation) PMID:18430734; IMP (part of hippocampal formation) PMID:18430734
- Adam10: is active in, IDA (part of hippocampal formation) PMID:17301176; ISO
- Add2 (adducin 2): is active in, IDA (part of hippocampal formation) PMID:9679146
- Adgrb1: is active in, IDA (part of hippocampal formation) PMID:23595754; IEP (part of hippocampal formation) PMID:23595754; IMP (part of hippocampal formation) PMID:23595754
- Adgrl1: is active in, IDA (part of brain) PMID:21724987; IDA (part of hippocampal formation) PMID:21724987; IEP (part of brain) PMID:21724987; IEP (part of hippocampal formation) PMID:21724987; 2 more
- Adora2a: is active in, EXP (part of striatum) PMID:15659214; IDA (part of striatum) PMID:15659214; IEP (part of striatum) PMID:15659214
- Adra1a: is active in, EXP (part of hippocampal formation) PMID:12548707; IDA (part of hippocampal formation) PMID:12548707; IDA (part of striatum) PMID:22588352
- Adra2a: is active in, EXP (part of hippocampal formation) PMID:9596526; IDA (part of hippocampal formation) PMID:9596526
- Adra2c: is active in, EXP (part of pons) PMID:9552127; IDA (part of pons) PMID:9552127
- Adrb2: is active in, EXP (part of hypothalamus) PMID:17175110; IDA (part of hypothalamus) PMID:17175110
- Afdn: is active in, IDA (part of hippocampal formation) PMID:36803960; IMP (part of hippocampal formation) PMID:36803960
- Agap3: is active in, IDA (part of cerebral cortex) PMID:23904596; IEP (part of cerebral cortex) PMID:23904596; IMP (part of cerebral cortex) PMID:23904596
- Agrn: is active in, IDA (part of hippocampal formation) PMID:19524020; IMP (part of hippocampal formation) PMID:19524020
- Akap5: is active in, IDA (part of hippocampal formation) PMID:10939335; IEP (part of hippocampal formation) PMID:10939335; IMP (part of hippocampal formation) PMID:10939335; IDA (part of hippocampal formation) PMID:19169250; 1 more
- Amot (angiomotin): is active in, IDA (part of hippocampal formation) PMID:29317530; IEP (part of hippocampal formation) PMID:29317530; IMP (part of hippocampal formation) PMID:29317530
- Ank3: is active in, IDA (part of cerebral cortex) PMID:25374361; IMP (part of cerebral cortex) PMID:25374361
- Anks1b: is active in, EXP (part of hippocampal formation) PMID:17334360; IDA (part of hippocampal formation) PMID:17334360; IEP (part of hippocampal formation) PMID:17334360; IMP (part of hippocampal formation) PMID:17334360; 4 more
- Ap2b1 (adaptor related protein complex 2 subunit beta 1): is active in, EXP (part of cerebral cortex) PMID:17289840; IDA (part of cerebral cortex) PMID:17289840; IMP (part of cerebral cortex) PMID:17289840; NAS (part of cerebral cortex) PMID:17289840; 2 more
- Ap2m1: is active in, EXP (part of cerebral cortex) PMID:17289840; IDA (part of cerebral cortex) PMID:17289840; IMP (part of cerebral cortex) PMID:17289840; ISO
- Ap2s1: is active in, EXP (part of cerebral cortex) PMID:17289840; IDA (part of cerebral cortex) PMID:17289840; IMP (part of cerebral cortex) PMID:17289840; NAS (part of cerebral cortex) PMID:17289840
- Arc: is active in, IDA (part of hippocampal formation) PMID:17088211; IMP (part of hippocampal formation) PMID:17088211; ISO
- Arf1: is active in, IDA (part of hippocampal formation) PMID:23889934; IMP (part of hippocampal formation) PMID:23889934
- Arf6 (ARF GTPase 6): is active in, IDA (part of hippocampal formation) PMID:16672654; IMP (part of hippocampal formation) PMID:16672654
- Arfgef2: is active in, IDA (part of hippocampal formation) PMID:15198677
- Arhgap12: is active in, IDA (part of hippocampal formation) PMID:26854232; IMP (part of hippocampal formation) PMID:26854232
- Arhgap32 (Rho GTPase activating protein 32): is active in, IDA (part of hippocampal formation) PMID:12531901; IEP (part of hippocampal formation) PMID:12531901
- Arhgap33: is active in, IDA (part of hippocampal formation) PMID:24003235; IMP (part of hippocampal formation) PMID:24003235; ISO
- Arhgap39: is active in, IDA (part of hippocampal formation) PMID:24656827; ISO
- Arhgap44: is active in, IDA (part of hippocampal formation) PMID:23739967; IEA; ISO
- Arhgef2: is active in, IDA (part of cerebral cortex) PMID:19208802; IDA (part of hippocampal formation) PMID:19208802; IEP (part of cerebral cortex) PMID:19208802; IEP (part of hippocampal formation) PMID:19208802; 2 more
- Arpc5: is active in, IDA (part of hippocampal formation) PMID:25293574; IMP (part of hippocampal formation) PMID:25293574
- Arrb1: is active in, IDA (part of cerebral cortex) PMID:1517224
- Arrb2: is active in, IDA (part of cerebral cortex) PMID:1517224; ISO
- Atg16l1: is active in, IDA (part of hippocampal formation) PMID:28231469; ISO
- Atg5: is active in, IDA (part of hippocampal formation) PMID:28231469; IEA; ISO
- Atp2b1: is active in, EXP (part of brain) PMID:23622064; IDA (part of brain) PMID:23622064; ISO
- Atp2b2: is active in, IDA (part of cerebellum) PMID:17183553; IDA (part of hippocampal formation) PMID:20678993; EXP (part of brain) PMID:23622064; IDA (part of brain) PMID:23622064; 1 more | located in, IEA
- Atp2b3: is active in, IDA (part of cerebellum) PMID:17183553; ISO | located in, IEA
- Atp2b4: is active in, EXP (part of brain) PMID:23622064; IDA (part of brain) PMID:23622064
- Baiap2: is active in, IDA (part of hippocampal formation) PMID:15673667; IEP (part of hippocampal formation) PMID:15673667; IMP (part of hippocampal formation) PMID:15673667; IDA (part of hippocampal formation) PMID:25293574; 1 more
- Bcan: is active in, IDA (part of hippocampal formation) PMID:16503162; ISO
- Bcr (BCR activator of RhoGEF and GTPase): is active in, IDA (part of hippocampal formation) PMID:20962234; IEP (part of hippocampal formation) PMID:20962234; IBA; ISO | located in, IEA | part of, ISS
- Begain: is active in, IDA (part of brain) PMID:9756850; IDA (part of hippocampal formation) PMID:9756850; ISO
- Bin1: is active in, IDA (part of cerebellum) PMID:9348539; ISO
- Bsn: is active in, IDA (part of cerebellum) PMID:10340516; IDA (part of hippocampal formation) PMID:9679147; IBA; ISO
- C1qbp: is active in, EXP (part of brain) PMID:23622064; IDA (part of brain) PMID:23622064
- Cabp1: is active in, IDA (part of cerebral cortex) PMID:11906216; IDA (part of hippocampal formation) PMID:18303947; IEP (part of hippocampal formation) PMID:18303947; IMP (part of hippocampal formation) PMID:18303947; 1 more
- Cacna1b: is active in, EXP (part of hippocampal formation) PMID:7832825; IDA (part of hippocampal formation) PMID:7832825
- Cacna1c: is active in, IDA (part of hippocampal formation) PMID:18067152
- Cacna2d1: is active in, IDA (part of spinal cord) PMID:19339603
- Cacnb1: is active in, IDA (part of hippocampal formation) PMID:19996312; IMP (part of hippocampal formation) PMID:19996312
- Cacng3: is active in, IDA (part of cerebral cortex) PMID:12771129; IEP (part of cerebral cortex) PMID:12771129; IEA; ISO
- Cacng4 (calcium voltage-gated channel auxiliary subunit gamma 4): is active in, IDA (part of cerebral cortex) PMID:12771129; IEP (part of cerebral cortex) PMID:12771129; IEA; ISO
- Cacng5: is active in, IDA (part of olfactory bulb) PMID:18817736; IEP (part of olfactory bulb) PMID:18817736; IMP (part of olfactory bulb) PMID:18817736; IEA; 1 more
- Cacng7: is active in, IDA (part of cerebellum) PMID:17475805; IEP (part of cerebellum) PMID:17475805; IMP (part of cerebellum) PMID:17475805; IEA; 1 more
- Cacng8: is active in, IDA (part of cerebral cortex) PMID:12771129; IEP (part of cerebral cortex) PMID:12771129; ISO
- Cadm2: is active in, IDA (part of hippocampal formation) PMID:18003830; IEP (part of hippocampal formation) PMID:18003830; IMP (part of hippocampal formation) PMID:18003830
- Cadm3: is active in, IDA (part of hippocampal formation) PMID:18003830; IEP (part of hippocampal formation) PMID:18003830; IMP (part of hippocampal formation) PMID:18003830
- Cadps: is active in, IDA (part of cerebellum) PMID:14530279; IEP (part of cerebellum) PMID:14530279; IBA; ISO
- Cald1: is active in, IDA (part of hippocampal formation) PMID:11134639
- Calr: is active in, IDA (part of hippocampal formation) PMID:33239744
- Camk1: is active in, IDA (part of hippocampal formation) PMID:18184567; IEP (part of hippocampal formation) PMID:18184567
- Camk2a (calcium/calmodulin-dependent protein kinase II alpha): is active in, IDA (part of hippocampal formation) PMID:12202034; IMP (part of hippocampal formation) PMID:12202034; IDA (part of hippocampal formation) PMID:17957478
- Camk2b: is active in, IDA (part of hippocampal formation) PMID:17404223; IEP (part of hippocampal formation) PMID:17404223; IMP (part of hippocampal formation) PMID:17404223
- Camk2g: is active in, IDA (part of hippocampal formation) PMID:35290589; IMP (part of hippocampal formation) PMID:35290589
- Camk4: is active in, IDA (part of cerebral cortex) PMID:7477923; IDA (part of hippocampal formation) PMID:7477923; ISO
- Canx: is active in, EXP (part of brain) PMID:23622064; IDA (part of brain) PMID:23622064; IDA (part of forebrain) PMID:23851254; IEP (part of forebrain) PMID:23851254
- Cap2: is active in, IDA (part of hippocampal formation) PMID:33094279; IEP (part of hippocampal formation) PMID:33094279
- Capn1: is active in, IDA (part of hippocampal formation) PMID:10688895; IMP (part of hippocampal formation) PMID:10688895
- Caprin1: is active in, IDA (part of hippocampal formation) PMID:15858068
- Cask: is active in, IDA (part of brain) PMID:9660869
- Cd44 (CD44 molecule): is active in, EXP (part of hippocampal formation) PMID:27798233; IDA (part of hippocampal formation) PMID:27798233; IMP (part of hippocampal formation) PMID:27798233
- Cdh1: is active in, IDA (part of cerebral cortex) PMID:21186356; IEP (part of cerebral cortex) PMID:21186356; IMP (part of cerebral cortex) PMID:21186356
- Cdh10: is active in, IDA (part of neocortex) PMID:29030434; IEA; ISO
- Cdh2 (cadherin 2): is active in, EXP (part of hippocampal formation) PMID:9655504; IDA (part of hippocampal formation) PMID:9655504
- Cdk5: is active in, EXP (part of hippocampal formation) PMID:17143272; IDA (part of hippocampal formation) PMID:17143272; IMP (part of hippocampal formation) PMID:17143272
- Cdkl5: is active in, IDA (part of cerebral cortex) PMID:23671101; ISO
- Cfl1: is active in, EXP (part of hippocampal formation) PMID:16025109; IDA (part of hippocampal formation) PMID:16025109; IEA; ISO
- Chmp2b: is active in, IDA (part of hippocampal formation) PMID:25698751; IMP (part of hippocampal formation) PMID:25698751
- Chmp4bl1: is active in, IDA (part of hippocampal formation) PMID:25698751; IMP (part of hippocampal formation) PMID:25698751
- Chrm1 (cholinergic receptor, muscarinic 1): is active in, IDA (part of striatum) PMID:8182478
- Chrm2: is active in, IDA (part of striatum) PMID:8182478
- Chrm3: is active in, IDA (part of striatum) PMID:8182478
- Chrm4: is active in, IDA (part of striatum) PMID:8182478
- Clcn3: is active in, IDA (part of hippocampal formation) PMID:17046694; IEP (part of hippocampal formation) PMID:17046694; ISO
- Clstn1 (calsyntenin 1): is active in, IDA (part of hippocampal formation) PMID:11161476; IEP (part of hippocampal formation) PMID:11161476; ISO
- Cnih2: is active in, IDA (part of forebrain) PMID:21172611; IDA (part of hippocampal formation) PMID:21172611; IEP (part of forebrain) PMID:21172611; IEP (part of hippocampal formation) PMID:21172611; 2 more
- Cnksr2: is active in, IDA (part of hippocampal formation) PMID:10207009; IEP (part of hippocampal formation) PMID:10207009; IMP (part of hippocampal formation) PMID:10207009; IDA (part of hippocampal formation) PMID:24656827; 6 more
- Cnn3: is active in, IDA (part of hippocampal formation) PMID:11134639
- Cntnap2: is active in, IDA (part of hippocampal formation) PMID:26217189; ISO
- Comt: is active in, IDA (part of neocortex) PMID:7617303
- Cpeb1: is active in, IDA (part of hippocampal formation) PMID:22727665; IDA (part of hippocampal formation) PMID:9856468; IEP (part of hippocampal formation) PMID:9856468; ISO
- Cript: is active in, IDA (part of hippocampal formation) PMID:10570482; IMP (part of hippocampal formation) PMID:10570482; IDA (part of hippocampal formation) PMID:11160391
- Crtc1: is active in, EXP (part of hippocampal formation) PMID:22770221; IDA (part of hippocampal formation) PMID:22770221; IEP (part of hippocampal formation) PMID:22770221; IMP (part of hippocampal formation) PMID:22770221
- Ctbp1: is active in, IDA (part of hippocampal formation) PMID:25652077; IMP (part of hippocampal formation) PMID:25652077; ISO
- Ctnnd1: is active in, IDA (part of cerebellum) PMID:12727444; IDA (part of hippocampal formation) PMID:12727444
- Ctnnd2: is active in, IDA (part of hippocampal formation) PMID:17687028; IEP (part of hippocampal formation) PMID:17687028; IMP (part of hippocampal formation) PMID:17687028
- Cttn: is active in, IDA (part of hippocampal formation) PMID:14684878; IMP (part of hippocampal formation) PMID:14684878; IDA (part of hippocampal formation) PMID:15548644; IBA
- Cttnbp2 (cortactin binding protein 2): is active in, IDA (part of hippocampal formation) PMID:22262902; IMP (part of hippocampal formation) PMID:22262902; IBA; IEA; 1 more
- Cyld: is active in, IDA (part of hippocampal formation) PMID:24614225; IDA (part of hippocampal formation) PMID:28973854; IEP (part of hippocampal formation) PMID:28973854; IMP (part of hippocampal formation) PMID:28973854
- Daam1: is active in, IDA (part of hippocampal formation) PMID:18832009
- Dag1: is active in, IDA (part of retina) PMID:9446825
- Dbn1: is active in, IDA (part of hippocampal formation) PMID:12878700; IMP (part of hippocampal formation) PMID:12878700; IDA (part of neocortex) PMID:8929425; IEP (part of neocortex) PMID:8929425; 2 more
- Dbnl: is active in, IDA (part of hippocampal formation) PMID:11595038; IDA (part of hippocampal formation) PMID:18829961; IMP (part of hippocampal formation) PMID:18829961; IBA
- Dcx: is active in, IDA (part of hippocampal formation) PMID:33978223; ISO
- Ddx3x: is active in, IDA (part of hippocampal formation) PMID:20131911
- Dgkb: is active in, IDA (part of striatum) PMID:19087171; IEP (part of striatum) PMID:19087171; ISO
- Dgki: is active in, IDA (part of cerebellum) PMID:21119615; IDA (part of hippocampal formation) PMID:21119615; IEP (part of cerebellum) PMID:21119615; IEP (part of hippocampal formation) PMID:21119615; 2 more
- Dgkz: is active in, IDA (part of hippocampal formation) PMID:19229292; IEP (part of hippocampal formation) PMID:19229292; IBA; ISO
- Dlg1 (discs large MAGUK scaffold protein 1): is active in, IDA (part of cerebral cortex) PMID:11029631; IDA (part of cerebral cortex) PMID:12805297; IDA (part of hippocampal formation) PMID:12805297; IMP (part of cerebral cortex) PMID:12805297; 2 more | located in, IEA
- Dlg2: is active in, IDA (part of hippocampal formation) PMID:10648730; ISO | located in, IEA
- Dlg3: is active in, IDA (part of hippocampal formation) PMID:20357126; IMP (part of hippocampal formation) PMID:20357126; ISO | located in, IEA; ISO
- Dlg4: is active in, IDA (part of hippocampal formation) PMID:20357126; IDA (part of hippocampal formation) PMID:21525273; IMP (part of hippocampal formation) PMID:21525273; ISO | located in, IEA; ISO
- Dlgap1: is active in, IDA (part of hippocampal formation) PMID:22328512; IMP (part of hippocampal formation) PMID:22328512; IDA (part of hippocampal formation) PMID:25775468; IBA
- Dnajb1: is active in, IDA (part of cerebral cortex) PMID:9878698; IEP (part of cerebral cortex) PMID:9878698
- Dnm2: is active in, IDA (part of hippocampal formation) PMID:11583995; IEP (part of hippocampal formation) PMID:11583995; IMP (part of hippocampal formation) PMID:11583995; EXP (part of hippocampal formation) PMID:31597090; 2 more
- Dnm3: is active in, IDA (part of hippocampal formation) PMID:17880892; IMP (part of hippocampal formation) PMID:17880892
- Doc2a: is active in, IDA (part of hippocampal formation) PMID:22036572; IMP (part of hippocampal formation) PMID:22036572
- Doc2b: is active in, IDA (part of hippocampal formation) PMID:22036572; IMP (part of hippocampal formation) PMID:22036572
- Dock4: is active in, IDA (part of hippocampal formation) PMID:23536706; IMP (part of hippocampal formation) PMID:23536706
- Dpysl2: is active in, IDA (part of hippocampal formation) PMID:29425794; IMP (part of hippocampal formation) PMID:29425794
- Drd1: is active in, IDA (part of amygdala) PMID:18340460; ISO | located in, IEA
- Drd2 (dopamine receptor D2): is active in, IDA (part of amygdala) PMID:18340460; IBA; IEA; ISO | located in, IEA
- Drd3: is active in, IDA (part of striatum) PMID:23001156 | located in, IEA
- Drd4: is active in, EXP (part of neocortex) PMID:14586014; IDA (part of neocortex) PMID:14586014; IEP (part of neocortex) PMID:14586014; EXP (part of diencephalon) PMID:24155292; 2 more | located in, IEA
- Drd5: is active in, EXP (part of ventral tegmental area) PMID:16914681; IDA (part of ventral tegmental area) PMID:16914681; IEP (part of ventral tegmental area) PMID:16914681; IDA (part of hippocampal formation) PMID:21749912 | located in, IEA
- Drp2: is active in, IDA (part of brain) PMID:11083927; IEP (part of brain) PMID:11083927
- Dynll2: is active in, IDA (part of cerebral cortex) PMID:10844022; IDA (part of hippocampal formation) PMID:10844022; IEP (part of cerebral cortex) PMID:10844022; IEP (part of hippocampal formation) PMID:10844022; 2 more
- Eef2 (eukaryotic translation elongation factor 2): is active in, IDA (part of hippocampal formation) PMID:20427644; IEP (part of hippocampal formation) PMID:20427644
- Eef2k: is active in, IDA (part of forebrain) PMID:12711090; IEP (part of forebrain) PMID:12711090; IDA (part of hippocampal formation) PMID:20427644; IEP (part of hippocampal formation) PMID:20427644; 1 more
- Efnb1: is active in, IDA (part of neocortex) PMID:19915143; IMP (part of neocortex) PMID:19915143; IBA
- Efnb2: is active in, IDA (part of neocortex) PMID:19915143; IDA (part of hippocampal formation) PMID:19915143; IMP (part of hippocampal formation) PMID:19915143; ISO
- Efnb3: is active in, IDA (part of neocortex) PMID:26479588; IBA; ISO
- Egfr: is active in, EXP (part of cerebral cortex) PMID:27565350; IDA (part of cerebral cortex) PMID:27565350; IEP (part of cerebral cortex) PMID:27565350
- Ehd1: is active in, IDA (part of hippocampal formation) PMID:20696250
- Eif4a3 (eukaryotic translation initiation factor 4A3): is active in, IDA (part of cerebral cortex) PMID:17632064; IMP (part of cerebral cortex) PMID:17632064
- Eif4e: is active in, IDA (part of hippocampal formation) PMID:11756682; IDA (part of cerebral cortex) PMID:12711090; IDA (part of hippocampal formation) PMID:12711090; ISO
- Eif4ebp1: is active in, IDA (part of hippocampal formation) PMID:11756682
- Elavl4: is active in, IDA (part of hippocampal formation) PMID:25692578; IMP (part of hippocampal formation) PMID:25692578
- Elmo1: is active in, IDA (part of hippocampal formation) PMID:21900250; IMP (part of hippocampal formation) PMID:21900250; ISO
- Epb41l3: is active in, IDA (part of hippocampal formation) PMID:19796685; IMP (part of hippocampal formation) PMID:19796685
- Epha4: is active in, EXP (part of hippocampal formation) PMID:17143272; IDA (part of hippocampal formation) PMID:17143272; IEP (part of hippocampal formation) PMID:17143272; IMP (part of hippocampal formation) PMID:17143272; 2 more
- Epha7: is active in, IDA (part of cerebral cortex) PMID:26780036; IDA (part of cerebellum) PMID:26780036; IDA (part of hippocampal formation) PMID:26780036; IEA; 1 more
- Ephb2: is active in, IDA (part of hippocampal formation) PMID:11136979; IEP (part of hippocampal formation) PMID:11136979; IMP (part of hippocampal formation) PMID:11136979; IEA; 1 more
- Eps15: is active in, IDA (part of hippocampal formation) PMID:25023288; IEP (part of hippocampal formation) PMID:25023288; IMP (part of hippocampal formation) PMID:25023288
- Eps8: is active in, IDA (part of cerebellum) PMID:17223277; ISO | located in, IEA
- Erbin: is active in, IDA (part of brain) PMID:11279080; IEP (part of brain) PMID:11279080; IMP (part of brain) PMID:11279080; ISO
- Fam81a (family with sequence similarity 81, member A): is active in, IDA (part of hippocampal formation) PMID:30735723
- Farp1: is active in, IDA (part of hippocampal formation) PMID:23209303; IEP (part of hippocampal formation) PMID:23209303; IMP (part of hippocampal formation) PMID:23209303
- Fbxo2: is active in, IDA (part of hippocampal formation) PMID:15809437; IMP (part of hippocampal formation) PMID:15809437; ISO
- Filip1: is active in, IDA (part of hippocampal formation) PMID:25220605; IMP (part of hippocampal formation) PMID:25220605; ISO
- Flna: is active in, IDA (part of hippocampal formation) PMID:26972007
- Flot1: is active in, IDA (part of hippocampal formation) PMID:20669324; EXP (part of brain) PMID:23622064; IDA (part of brain) PMID:23622064
- Flot2: is active in, EXP (part of brain) PMID:23622064; IDA (part of brain) PMID:23622064; ISO
- Flrt2: is active in, IDA (part of hippocampal formation) PMID:29983322; ISO
- Fmnl2: is active in, IDA (part of hippocampal formation) PMID:25293574; IMP (part of hippocampal formation) PMID:25293574
- Fmr1: is active in, IDA (part of spinal cord) PMID:24709664; IMP (part of spinal cord) PMID:24709664; IDA (part of cerebral cortex) PMID:9144248; ISO | located in, IEA
- Frmpd3 (FERM and PDZ domain containing 3): located in, IEA
- Frmpd4: is active in, IDA (part of hippocampal formation) PMID:19118189; IMP (part of hippocampal formation) PMID:19118189; ISO | located in, IEA
- Fus: is active in, IDA (part of hippocampal formation) PMID:26834559; ISO
- Fyn: is active in, IDA (part of brain) PMID:27457929; IEP (part of brain) PMID:27457929
- Fzd5: is active in, EXP (part of hippocampal formation) PMID:20530549; IDA (part of hippocampal formation) PMID:20530549; IEP (part of hippocampal formation) PMID:20530549; IMP (part of hippocampal formation) PMID:20530549
- Fzd9: is active in, IDA (part of hippocampal formation) PMID:27402827; IEP (part of hippocampal formation) PMID:27402827; IMP (part of hippocampal formation) PMID:27402827
- Gabbr1: is active in, IDA (part of hippocampal formation) PMID:14657159
- Gabbr2: is active in, IDA (part of hippocampal formation) PMID:14657159
- Gabrb2: is active in, IDA (part of globus pallidus) PMID:15174078
- Gabrd (gamma-aminobutyric acid type A receptor subunit delta): is active in, IDA (part of hippocampal formation) PMID:22213233
- Gabrg2: is active in, IDA (part of cerebellum) PMID:9464994
- Gapdh: is active in, IDA (part of neocortex) PMID:9371836
- Ghrl: is active in, IDA (part of hippocampal formation) PMID:22516464; IMP (part of hippocampal formation) PMID:22516464; IDA (part of hippocampal formation) PMID:26153524; IMP (part of hippocampal formation) PMID:26153524
- Ghsr: is active in, EXP (part of hippocampal formation) PMID:22516464; IDA (part of hippocampal formation) PMID:22516464; EXP (part of hippocampal formation) PMID:24367106; IDA (part of hippocampal formation) PMID:24367106; 4 more
- Git1: is active in, IDA (part of hippocampal formation) PMID:25284783
- Glra3: located in, ISO
- Gnai1: is active in, IDA (part of hippocampal formation) PMID:16299499; IEP (part of hippocampal formation) PMID:16299499; NAS (part of hippocampal formation) PMID:16299499
- Gpc4: is active in, IDA (part of retina) PMID:22722203; IDA (part of hippocampal formation) PMID:22722203; IMP (part of retina) PMID:22722203; IMP (part of hippocampal formation) PMID:22722203; 3 more
- Gpc6: is active in, IDA (part of retina) PMID:22722203; IMP (part of retina) PMID:22722203
- Gpm6a (glycoprotein m6a): is active in, IDA (part of cerebral cortex) PMID:10447243; IDA (part of cerebellum) PMID:10447243; EXP (part of brain) PMID:23622064; IDA (part of brain) PMID:23622064; 2 more
- Gria1: is active in, IDA (part of hippocampal formation) PMID:10731148; IMP (part of hippocampal formation) PMID:10731148; IDA (part of striatum) PMID:15610164; ISO | located in, IEA; ISO
- Gria2: is active in, IDA (part of striatum) PMID:15610164; ISO | located in, IEA
- Gria3: is active in, IDA (part of hippocampal formation) PMID:12761821 | located in, IEA
- Gria4: is active in, IDA (part of dorsal plus ventral thalamus) PMID:11113346; IDA (part of striatum) PMID:15610164; ISO | located in, IEA
- Grid2: is active in, IDA (part of cerebellum) PMID:20395510; IMP (part of cerebellum) PMID:20395510; IDA (part of hippocampal formation) PMID:21410790; IMP (part of hippocampal formation) PMID:21410790; 3 more

GO term: glutamatergic synapse
A synapse that uses glutamate as a neurotransmitter.
Identifier: GO:0098978
Parent terms: is a synapse
Child terms with annotated genes: asymmetric, glutamatergic, excitatory synapse (20)
